Organism: Homo sapiens
Source: Comparative Toxicogenomics Database

Marker or mechanism genes (16):
- BCL2 (BCL2 apoptosis regulator): PMID 17954590
- HSPG2 (heparan sulfate proteoglycan 2): PMID 10545953, 11279527
- COL2A1 (collagen type II alpha 1 chain): PMID 8486375
- KDR (kinase insert domain receptor): PMID 17954590
- HOXA11 (homeobox A11): PMID 35253374
- SOST (sclerostin): OMIM 239100
- DLL3 (delta like canonical Notch ligand 3): PMID 11146471
- TRAPPC2 (trafficking protein particle complex subunit 2): OMIM 313400
- FLNA (filamin A): PMID 12612583
- FLT1 (fms related receptor tyrosine kinase 1): PMID 17954590
- COL9A1 (collagen type IX alpha 1 chain): PMID 11565064, 16909383
- COL11A1 (collagen type XI alpha 1 chain): PMID 19638309
- ADAMTSL2 (ADAMTS like 2): PMID 18677313
- TRPV4 (transient receptor potential cation channel subfamily V member 4): PMID 18587396
- GLB1 (galactosidase beta 1): PMID 817853
- CHST3 (carbohydrate sulfotransferase 3): PMID 30200136

Therapeutic target genes (1):
- VEGFA (vascular endothelial growth factor A): PMID 24235232

Disease: Osteochondrodysplasias
Identifier: MESH:D010009
